Set: incident
Species: Homo sapiens
Database: Harmonizome dataset GeneRIF Biological Term Annotations
Set type: biological term
Association: gene-biological term associations from literature-supported statements describing functions of genes
Measurement: association by literature curation

Genes (111):
- ICAM1 (intercellular adhesion molecule 1)
- SELPLG (selectin P ligand)
- SELP (selectin P)
- LPA (lipoprotein(a))
- GNB3 (G protein subunit beta 3)
- CST3 (cystatin C)
- PROC (protein C, inactivator of coagulation factors Va and VIIIa)
- CFH (complement factor H)
- AGTR1 (angiotensin II receptor type 1)
- RETN (resistin)
- NOTCH1 (notch receptor 1)
- SCARB1 (scavenger receptor class B member 1)
- CETP (cholesteryl ester transfer protein)
- PON1 (paraoxonase 1)
- MAPT (microtubule associated protein tau)
- F7 (coagulation factor VII)
- TNFRSF1B (TNF receptor superfamily member 1B)
- ABCG8 (ATP binding cassette subfamily G member 8)
- PPARG (peroxisome proliferator activated receptor gamma)
- LEP (leptin)
- IRS1 (insulin receptor substrate 1)
- LPCAT1 (lysophosphatidylcholine acyltransferase 1)
- LCN2 (lipocalin 2)
- JAG1 (jagged canonical Notch ligand 1)
- HGF (hepatocyte growth factor)
- PTGDS (prostaglandin D2 synthase)
- FGF23 (fibroblast growth factor 23)
- PROCR (protein C receptor)
- GCKR (glucokinase regulator)
- CP (ceruloplasmin)
- APOE (apolipoprotein E)
- VEGFA (vascular endothelial growth factor A)
- GGT1 (gamma-glutamyltransferase 1)
- DPP4 (dipeptidyl peptidase 4)
- JAK3 (Janus kinase 3)
- AGER (advanced glycosylation end-product specific receptor)
- LEPQTL1 (Leptin, serum levels of)
- FABP4 (fatty acid binding protein 4)
- TFF3 (trefoil factor 3)
- PTGIS (prostaglandin I2 synthase)
- STAT4 (signal transducer and activator of transcription 4)
- TRPM7 (transient receptor potential cation channel subfamily M member 7)
- BRCA2 (BRCA2 DNA repair associated)
- CCL11 (C-C motif chemokine ligand 11)
- TNF (tumor necrosis factor)
- COMT (catechol-O-methyltransferase)
- EPHX2 (epoxide hydrolase 2)
- ADIPOQ (adiponectin, C1Q and collagen domain containing)
- EEF1A2 (eukaryotic translation elongation factor 1 alpha 2)
- MMP1 (matrix metallopeptidase 1)
- APOA1 (apolipoprotein A1)
- ANGPT2 (angiopoietin 2)
- AHSG (alpha 2-HS glycoprotein)
- PON2 (paraoxonase 2)
- FGF3 (fibroblast growth factor 3)
- GDF15 (growth differentiation factor 15)
- CYP2J2 (cytochrome P450 family 2 subfamily J member 2)
- PLA2G7 (phospholipase A2 group VII)
- P2RY12 (purinergic receptor P2Y12)
- FTH1 (ferritin heavy chain 1)
- JAG2 (jagged canonical Notch ligand 2)
- ALDH1L1 (aldehyde dehydrogenase 1 family member L1)
- TLR4 (toll like receptor 4)
- UCP2 (uncoupling protein 2)
- TNNT2 (troponin T2, cardiac type)
- F3 (coagulation factor III, tissue factor)
- HNF1A (HNF1 homeobox A)
- NOTCH3 (notch receptor 3)
- HFE (homeostatic iron regulator)
- CRP (C-reactive protein)
- SLC6A4 (solute carrier family 6 member 4)
- NOS3 (nitric oxide synthase 3)
- ALOX5AP (arachidonate 5-lipoxygenase activating protein)
- NFKB1 (nuclear factor kappa B subunit 1)
- ACE (angiotensin I converting enzyme)
- VNN1 (vanin 1)
- STAT6 (signal transducer and activator of transcription 6)
- NPPA (natriuretic peptide A)
- IL4 (interleukin 4)
- ZFHX3 (zinc finger homeobox 3)
- APP (amyloid beta precursor protein)
- TBXAS1 (thromboxane A synthase 1)
- GHRL (ghrelin and obestatin prepropeptide)
- IL1B (interleukin 1 beta)
- AR (androgen receptor)
- PRL (prolactin)
- PRDX4 (peroxiredoxin 4)
- TGFB1 (transforming growth factor beta 1)
- CYP4F2 (cytochrome P450 family 4 subfamily F member 2)
- BGLAP (bone gamma-carboxyglutamate protein)
- USF1 (upstream transcription factor 1)
- APOB (apolipoprotein B)
- ESR1 (estrogen receptor 1)
- CXCL8 (C-X-C motif chemokine ligand 8)
- IL6 (interleukin 6)
- CHI3L1 (chitinase 3 like 1)
- APOA2 (apolipoprotein A2)
- IGF1 (insulin like growth factor 1)
- PDE4D (phosphodiesterase 4D)
- MLH1 (mutL homolog 1)
- SHBG (sex hormone binding globulin)
- BDNF (brain derived neurotrophic factor)
- ADRB2 (adrenoceptor beta 2)
- SCD (stearoyl-CoA desaturase)
- IL18 (interleukin 18)
- SFN (stratifin)
- TCF7L2 (transcription factor 7 like 2)
- PTGS2 (prostaglandin-endoperoxide synthase 2)
- SERPINF1 (serpin family F member 1)
- IGFBP3 (insulin like growth factor binding protein 3)
- PTX3 (pentraxin 3)
